Disease: dilated cardiomyopathy 2D
Species: Caenorhabditis elegans
Database: Alliance of Genome Resources disease annotations
Description: A dilated cardiomyopathy that is characterized by neonatal onset of severe cardiomyopathy, with rapid progression to cardiac decompensation and death unless the patient undergoes heart transplantation and that has material basis in homozygous or compound heterozygous mutation in the RPL3L gene on chromosome 16p13.
Identifier: DOID:0081160
Synonyms: CMD2D
Parent terms: is a autosomal recessive disease; is a dilated cardiomyopathy
Evidence codes: IEA electronic annotation

Associated genes (1):
- rpl-3 (Large ribosomal subunit protein uL3): implicated via orthology, IEA based on RPL3L (Hsa)
